Organism: Mus musculus
Source: Mouse Genome Informatics, Mammalian Phenotype annotations of single-gene genotypes

Genes whose perturbation gives this phenotype (27):
- Atp2b2 (ATPase, Ca++ transporting, plasma membrane 2): Atp2b2<dfw>/Atp2b2<dfw> PMID:11875276
- Atp8b1 (ATPase, class I, type 8B, member 1): Atp8b1<tm1Nbf>/Atp8b1<tm1Nbf> PMID:19478059
- Bdnf (brain derived neurotrophic factor): Bdnf<tm1Jae>/Bdnf<tm1Jae> PMID:12620975
- Cdh23 (cadherin related 23 (otocadherin)): Cdh23<Jera>/Cdh23<Jera> PMID:21689626; Cdh23<v-bus>/Cdh23<v-bus> PMID:8790740; Cdh23<v-df>/Cdh23<v-df>
- Ctsd (cathepsin D): Ctsd<m1J>/Ctsd<m1J>
- Egr2 (early growth response 2): Egr2<tm1Grid>/Egr2<tm1Grid> PMID:8224839; Egr2<tm4Pch>/Egr2<tm4Pch> PMID:18524893
- Erbb2 (erb-b2 receptor tyrosine kinase 2): Erbb2<tm1Gne>/Erbb2<tm1Gne> PMID:9362461
- Espn (espin): Espn<je>/Espn<je>
- Eya1 (EYA transcriptional coactivator and phosphatase 1): Eya1<bor>/Eya1<bor> PMID:14517553
- Gbx2 (gastrulation brain homeobox 2): Gbx2<tm1.1Mrt>/Gbx2<tm1.1Mrt> PMID:15829521
- Hpn (hepsin): Hpn<tm1Qwu>/Hpn<tm1Qwu> PMID:17620368
- Ids (iduronate 2-sulfatase): Ids<tm1Dkji>/Y PMID:22847837
- Igf1 (insulin-like growth factor 1): Igf1<tm1Arge>/Igf1<tm1Arge> PMID:11567053
- Kit (Kit proto-oncogene receptor tyrosine kinase): Kit<W-v>/Kit<W-v> PMID:5473311
- Man2b1 (mannosidase 2, alpha B1): Man2b1<tm1Psa>/Man2b1<tm1Psa> PMID:16014715
- Mif (macrophage migration inhibitory factor (glycosylation-inhibiting factor)): Mif<tm1Mky>/Mif<tm1Mky> PMID:25194790
- Myo15a (myosin XVA): Myo15a<sh2>/Myo15a<sh2>
- Ndp (Norrie disease (pseudoglioma) (human)): Ndp<tm1Wbrg>/Y PMID:12040033
- Ntrk2 (neurotrophic tyrosine kinase, receptor, type 2): Ntrk2<tm1Bbd>/Ntrk2<tm1Bbd> PMID:7588071
- Pcdh15 (protocadherin 15): Pcdh15<av>/Pcdh15<av> PMID:5093631
- Pou4f3 (POU domain, class 4, transcription factor 3): Pou4f3<tm1Rsd>/Pou4f3<tm1Rsd> PMID:10452377; Pou4f3<tm1.1(HBEGF)Rubel>/Pou4f3<+> PMID:25995473
- Slc17a8 (solute carrier family 17 (sodium-dependent inorganic phosphate cotransporter), member 8): Slc17a8<tm1Selm>/Slc17a8<tm1Selm> PMID:18674745
- Slc44a2 (solute carrier family 44, member 2): Slc44a2<tm1.2Tec>/Slc44a2<tm1.2Tec> PMID:26463873; Slc44a2<tm1.2Tec>/Slc44a2<+> PMID:26463873
- Tbx1 (T-box 1): Tbx1<tm1Bem>/Tbx1<tm1Bem> PMID:15084464
- Tfap2a (transcription factor AP-2, alpha): Tfap2a<tm1Will>/Tfap2a<tm1Will> PMID:8622766
- Tgfb2 (transforming growth factor, beta 2): Tgfb2<tm1Doe>/Tgfb2<tm1Doe> PMID:9217007
- Wt (waltzer-type): Wt/Wt PMID:5814491

Further genes annotated to more specific terms (67):
- Adgrv1 (adhesion G protein-coupled receptor V1)
- Ap3d1 (adaptor-related protein complex 3, delta 1 subunit)
- Apoe (apolipoprotein E)
- Arsa (arylsulfatase A)
- Atp8a2 (ATPase, aminophospholipid transporter-like, class I, type 8A, member 2)
- Cacna1d (calcium channel, voltage-dependent, L type, alpha 1D subunit)
- Casp3 (caspase 3)
- cir (circling)
- Clic5 (chloride intracellular channel 5)
- Clrn1 (clarin 1)
- Cys1 (cystin 1)
- Elmod1 (ELMO/CED-12 domain containing 1)
- Fbxo2 (F-box protein 2)
- Fgf3 (fibroblast growth factor 3)
- Gabra5 (gamma-aminobutyric acid type A receptor subunit alpha 5)
- Gabrb2 (gamma-aminobutyric acid type A receptor subunit beta 2)
- Gabrb3 (GABRB3, gamma-aminobutyric acid type A receptor subunit beta 3)
- Gfi1 (growth factor independent 1 transcription repressor)
- Gpx1 (glutathione peroxidase 1)
- Grxcr1 (glutaredoxin, cysteine rich 1)
- Hoxa1 (homeobox A1)
- Hr (Hr, lysine demethylase and nuclear receptor corepressor)
- Idua (iduronidase, alpha-L)
- Kcne1 (potassium voltage-gated channel, Isk-related subfamily, member 1)
- Kcnj10 (potassium inwardly-rectifying channel, subfamily J, member 10)
- Kcnq1 (potassium voltage-gated channel, subfamily Q, member 1)
- Lhfpl5 (lipoma HMGIC fusion partner-like 5)
- Loxhd1 (lipoxygenase homology domains 1)
- m12Anu
- Marveld2 (MARVEL (membrane-associating) domain containing 2)
- Mcoln3 (mucolipin 3)
- mix
- Mpv17 (MpV17 mitochondrial inner membrane protein)
- Myo6 (myosin VI)
- Myo7a (myosin VIIA)
- Nfkb1 (nuclear factor of kappa light polypeptide gene enhancer in B cells 1, p105)
- Ngfr (nerve growth factor receptor (TNFR superfamily, member 16))
- nmf118
- Ntf3 (neurotrophin 3)
- Ntrk3 (neurotrophic tyrosine kinase, receptor, type 3)
- Pax2 (paired box 2)
- Phex (phosphate regulating endopeptidase homolog, X-linked)
- Polg (polymerase (DNA directed), gamma)
- Pou4f1 (POU domain, class 4, transcription factor 1)
- rda
- Rgn (regucalcin)
- S1pr2 (sphingosine-1-phosphate receptor 2)
- Scarb2 (scavenger receptor class B, member 2)
- Slc12a6 (solute carrier family 12, member 6)
- Slc12a7 (solute carrier family 12, member 7)
- Slc26a4 (solute carrier family 26, member 4)
- Slc26a5 (solute carrier family 26, member 5)
- Slc4a7 (solute carrier family 4, sodium bicarbonate cotransporter, member 7)
- Slc7a8 (solute carrier family 7 (cationic amino acid transporter, y+ system), member 8)
- Slc9a1 (solute carrier family 9 (sodium/hydrogen exchanger), member 1)
- Slitrk6 (SLIT and NTRK-like family, member 6)
- Sod1 (superoxide dismutase 1, soluble)
- Srrm4 (serine/arginine repetitive matrix 4)
- Synj2 (synaptojanin 2)
- Tmc1 (transmembrane channel-like gene family 1)
- Tmie (transmembrane inner ear)
- Tmprss3 (transmembrane protease, serine 3)
- Tmtc4 (transmembrane and tetratricopeptide repeat containing 4)
- Tomt (transmembrane O-methyltransferase)
- Tub (TUB bipartite transcription factor)
- Ush1c (USH1 protein network component harmonin)
- Usp53 (ubiquitin specific peptidase 53)

Phenotype: abnormal cochlear ganglion morphology
any structural anomaly of the group of nerve cell bodies that conveys auditory sensation from the organ of Corti to the hindbrain and resides on the cochlear part of the vestibulocochlear nerve (eighth cranial nerve)
Identifier: MP:0002855
Synonyms: abnormal auditory ganglion; abnormal cochlear ganglia morphology; abnormal Corti ganglion; abnormal spiral ganglion of vestibulocochlear (VIII) nerve
Parent terms: is a abnormal sensory ganglion morphology; is a abnormal cranial ganglia morphology
Child terms with annotated genes: cochlear ganglion degeneration (67); absent cochlear ganglion (5); small cochlear ganglion (18)
